PD086182
Homo sapiens, Probes & Drugs

Targets (4):
- ANPEP (alanyl aminopeptidase, membrane): biochemical pActivity 4.1
- DNPEP (aspartyl aminopeptidase): biochemical pActivity 4.24
- LNPEP (leucyl and cystinyl aminopeptidase): biochemical pActivity 4.17
- RNPEP (arginyl aminopeptidase): biochemical pActivity 6.77
